Organism: Sus scrofa
Source: Gene Ontology annotations
Aspect: biological process
Evidence codes: IEA electronic annotation

Genes annotated directly (2):
- BMP7 (bone morphogenetic protein 7): involved in, IEA
- SEMA3C (semaphorin 3C): involved in, IEA

GO term: positive regulation of cardiac neural crest cell migration involved in outflow tract morphogenesis
Any process that activates or increases the frequency, rate or extent of cardiac neural crest cell migration involved in outflow tract morphogenesis.
Identifier: GO:1905312
Synonyms: up regulation of cardiac neural crest cell migration involved in outflow tract morphogenesis; up-regulation of cardiac neural crest cell migration involved in outflow tract morphogenesis; upregulation of cardiac neural crest cell migration involved in outflow tract morphogenesis
Parent terms: is a positive regulation of cell migration; is a regulation of cardiac neural crest cell migration involved in outflow tract morphogenesis
Regulates: positively regulates cardiac neural crest cell migration involved in outflow tract morphogenesis
